Organism: Homo sapiens
Source: Enrichr library Rummagene kinases
Set type: gene sets mined from supplementary tables of open-access papers
Resource: https://rummagene.com/

Genes (12):
ATM, AURKA, BCR, BMP2K, BRAF, BTK, CDK1, CDK16, CDK2, CDK4, CDK5, CDK6

Set: PMC3691232-pone.0066755.s006.pdf-0-ABL2 ABL2
Study: PMC3691232
